Organism: Schizosaccharomyces pombe
Source: PomBase single-locus phenotype annotations

Genes whose perturbation gives this phenotype (4):
- ace2 (DNA-binding transcription factor Ace2): ace2delta (deletion, microscopy) PMID:15194814
- dss1 (proteasome regulatory particle lid subunit Dss1): dss1delta (deletion, microscopy) PMID:30355493
- eng1 (cell septum surface endo-1,3-beta-glucanase Eng1): eng1delta (deletion, microscopy) PMID:15689498; eng1delta (deletion, microscopy) PMID:15194814
- spc1 (signal peptidase complex subunit Spc1): spc1delta (deletion, microscopy) PMID:25552606

Phenotype: decreased septum disassembly
A cellular process phenotype observed in the vegetative growth phase of the life cycle in which the occurrence of septum disassembly is decreased.
Identifier: FYPO:0004268
Synonyms: decreased septum disassembly during vegetative growth; reduced septum disassembly
Parent terms: is a abnormal septum disassembly
